Gene set: PMC2944875__F2
Species: Homo sapiens
Database: Harmonizome dataset PFOCR Pathway Figure Associations 2023
Description: Gene Expression Study of Monocytes/Macrophages during Early Foreign Body Reaction and Identification of Potential Precursors of Myofibroblasts (Pathway Figure Optical Character Recognition, )
Study: PMC2944875
Link: https://pfocr.wikipathways.org/figures/PMC2944875__F2.html
Set type: pathway

Genes (21):
- CAT (catalase)
- CREBBP (CREB binding lysine acetyltransferase)
- EGF (epidermal growth factor)
- ENG (endoglin)
- EP300 (EP300 lysine acetyltransferase)
- FOS (Fos proto-oncogene, AP-1 transcription factor subunit)
- IFNG (interferon gamma)
- IL3 (interleukin 3)
- IL7 (interleukin 7)
- INHBA (inhibin subunit beta A)
- JUN (Jun proto-oncogene, AP-1 transcription factor subunit)
- NOG (noggin)
- SKI (SKI proto-oncogene)
- TEF (TEF transcription factor, PAR bZIP family member)
- TH (tyrosine hydroxylase)
- THBS1 (thrombospondin 1)
- TNF (tumor necrosis factor)
- TOB1 (transducer of ERBB2, 1)
- TRA (T cell receptor alpha locus)
- TRB (T cell receptor beta locus)
- ZEB2 (zinc finger E-box binding homeobox 2)
